Relations of Homo sapiens PIEZO1 in curated interaction databases, through Pathway Commons

PIEZO1 interacts with ATP2A1 (BioGRID) [PMID 33961781]; ATP2A3 (BioGRID) [PMID 33961781]; C3orf52 (BioGRID) [PMID 33961781]; CHRNA4 (BioGRID) [PMID 33961781]; CHRNA5 (BioGRID) [PMID 33961781]; CLEC12B (BioGRID) [PMID 33961781]; CLGN (BioGRID) [PMID 33961781]; CMTM5 (BioGRID) [PMID 33961781]; CRELD1 (BioGRID) [PMID 33961781]; CXCR4 (BioGRID) [PMID 33961781]; CYP20A1 (IntAct/BioGRID) [PMID 28514442, 33961781]; DMRT1 (BioGRID) [PMID 33961781]; DNAJC5 (BioGRID) [PMID 33957083]; DNAJC5B (BioGRID) [PMID 33957083]; DSTN (BioGRID) [PMID 22939629]; ESR1 (IntAct/BioGRID) [PMID 31527615]; ESR2 (BioGRID) [PMID 29509190]; FBXO2 (BioGRID) [PMID 33961781]; FBXO7 (BioGRID) [PMID 27503909]; FPR2 (BioGRID) [PMID 33961781]; GJB2 (IntAct/BioGRID) [PMID 26496610]; GOLT1B (IntAct/BioGRID) [PMID 26496610]; GPR55 (BioGRID) [PMID 33961781]; IFNGR2 (BioGRID) [PMID 33961781]; KCNK1 (BioGRID) [PMID 33961781].
PIEZO1 interacts with LGALS1 (BioGRID) [PMID 33961781]; LGALS3 (BioGRID) [PMID 33961781]; LGALS9 (BioGRID) [PMID 33961781]; MS4A15 (BioGRID) [PMID 33961781]; NPC2 (BioGRID) [PMID 33961781]; OR10H1 (BioGRID) [PMID 33961781]; RAB5C (IntAct/BioGRID) [PMID 26496610]; RAB7A (IntAct/BioGRID) [PMID 26496610]; SLC39A4 (BioGRID) [PMID 33961781]; SORD (BioGRID) [PMID 22939629]; STUM (BioGRID) [PMID 33961781]; TFF1 (IntAct) [PMID 24798994]; TGOLN2 (BioGRID) [PMID 35696571]; TOP3B (BioGRID) [PMID 35748872]; TRIM25 (BioGRID) [PMID 29117863]; TSPAN15 (BioGRID) [PMID 33961781]; TSPAN2 (BioGRID) [PMID 33961781]; TSPAN5 (IntAct/BioGRID) [PMID 26186194, 28514442, 33961781]; TTYH1 (BioGRID) [PMID 33961781]; VAPA (IntAct/BioGRID) [PMID 26496610]; VIRMA (BioGRID) [PMID 29507755]; YIPF3 (IntAct/BioGRID) [PMID 28514442, 33961781].